Organism: Homo sapiens
Source: Gene Ontology annotations
Aspect: biological process
Evidence codes: IBA biological aspect of ancestor; IDA direct assay; IEA electronic annotation; IMP mutant phenotype; ISS sequence or structural similarity; NAS non-traceable author statement; TAS traceable author statement

Genes annotated directly (13):
- AFG3L2 (AFG3 like matrix AAA peptidase subunit 2): involved in, IDA PMID:22354088
- CLPP (caseinolytic mitochondrial matrix peptidase proteolytic subunit): involved in, IDA PMID:22354088
- CTSH (cathepsin H): involved in, IDA (has input SFTPB) PMID:14766755; IEA
- HM13 (histocompatibility minor 13): involved in, IDA PMID:14741365; IMP (has input XBP1; part of retrograde protein transport, ER to cytosol) PMID:25239945; IBA
- NAPSA (napsin A aspartic peptidase): involved in, IDA (has input SFTPB) PMID:14766755; IEA
- PARL (presenilin associated rhomboid like): involved in, NAS (has input PINK1) PMID:21426348; IDA PMID:22354088; TAS (has input PINK1) PMID:24522549
- RET (ret proto-oncogene): involved in, IDA PMID:21357690
- RHBDD1 (rhomboid domain containing 1): involved in, IDA PMID:18953687; IDA PMID:22624035; ISS; IEA
- SPPL2A (signal peptide peptidase like 2A): involved in, IDA PMID:2313285; IBA; IEA
- SPPL2B (signal peptide peptidase like 2B): involved in, IDA PMID:2313285; IBA
- SPPL2C (signal peptide peptidase like 2C): involved in, IBA
- SPPL3 (signal peptide peptidase like 3): involved in, IDA PMID:2313285; IBA
- TMPRSS6 (transmembrane serine protease 6): involved in, IMP PMID:25156943

Further genes annotated to more specific terms (21):
- ADAM10 (ADAM metallopeptidase domain 10)
- ADAM17 (ADAM metallopeptidase domain 17)
- ADAM19 (ADAM metallopeptidase domain 19)
- ADAM9 (ADAM metallopeptidase domain 9)
- APH1A (aph-1A gamma-secretase subunit)
- BACE1 (beta-secretase 1)
- BACE2 (beta-secretase 2)
- DAG1 (dystroglycan 1)
- ERAP1 (endoplasmic reticulum aminopeptidase 1)
- MBTPS1
- MBTPS2
- MMP7 (matrix metallopeptidase 7)
- MYH9 (myosin heavy chain 9)
- NCSTN (nicastrin)
- PRKCQ (protein kinase C theta)
- PRTN3 (proteinase 3)
- PSEN1 (presenilin 1)
- PSEN2 (presenilin 2)
- PSENEN (presenilin enhancer, gamma-secretase subunit)
- RBMX (RNA binding motif protein X-linked)
- TGFB1 (transforming growth factor beta 1)

GO term: membrane protein proteolysis
The proteolytic cleavage of a transmembrane protein leading to the release of its intracellular or ecto-domains.
Identifier: GO:0033619
Parent terms: is a proteolysis
Child terms with annotated genes: membrane protein ectodomain proteolysis (20); membrane protein intracellular domain proteolysis (13)
